GO term: striated muscle thin filament
Species: Danio rerio
Database: Gene Ontology annotations
Description: Filaments formed of actin and associated proteins; attached to Z discs at either end of sarcomeres in myofibrils.
Identifier: GO:0005865
Parent terms: is a myofilament; part of actin cytoskeleton; part of sarcomere
Child terms with annotated genes: troponin complex (14)
Aspect: cellular component
Evidence codes: IBA biological aspect of ancestor

Genes annotated directly: is active in, IBA (4):
- lmod2a (leiomodin 2 (cardiac) a)
- lmod1a (leiomodin 1a (smooth muscle))
- lmod2b (leiomodin 2 (cardiac) b)
- lmod3 (leiomodin 3 (fetal))

Further genes annotated to more specific terms (14):
- tnnc2.1 (troponin C2, fast skeletal type, tandem duplicate 1)
- tnni1a (troponin I type 1a (skeletal, slow))
- tnni1c (troponin I, skeletal, slow c)
- tnni1d (troponin I, skeletal, slow d)
- tnni2a.1 (troponin I type 2a (skeletal, fast), tandem duplicate 1)
- tnni2a.2 (troponin I type 2a (skeletal, fast), tandem duplicate 2)
- tnni2a.4 (troponin I type 2a (skeletal, fast), tandem duplicate 4)
- tnni2b.1 (troponin I type 2b (skeletal, fast), tandem duplicate 1)
- tnni4a (troponin I4a)
- tnni4b.1 (troponin I4b, tandem duplicate 1)
- tnnt2b (troponin T type 2b (cardiac))
- tnnt2e (troponin T2e, cardiac)
- tnnt3a (troponin T type 3a (skeletal, fast))
- tnnt3b (troponin T type 3b (skeletal, fast))
